Organism: Homo sapiens
Source: Enrichr library PFOCR Pathways 2023
Set type: genes read from a pathway figure of a published paper
Resource: https://pfocr.wikipathways.org/

Genes (28):
- C1R (complement C1r)
- C1RA
- C1RB
- C1S (complement C1s)
- C1S1
- C1S2
- C3 (complement C3)
- C4A (complement C4A (Chido/Rodgers blood group))
- C4B (complement C4B (Chido/Rodgers blood group))
- C5 (complement C5)
- C5AR1 (complement C5a receptor 1)
- C5AR2 (complement C5a receptor 2)
- C6 (complement C6)
- C7 (complement C7)
- C9 (complement C9)
- CD46 (CD46 molecule)
- CD55 (CD55 molecule (Cromer blood group))
- CD55B
- CD59 (CD59 molecule (CD59 blood group))
- CD59B
- CP (ceruloplasmin)
- CR1 (complement C3b/C4b receptor 1 (Knops blood group))
- CR2 (complement C3d receptor 2)
- FH (fumarate hydratase)
- FLNB (filamin B)
- MASP1 (MBL associated serine protease 1)
- MASP2 (MBL associated serine protease 2)
- TCN1 (transcobalamin 1)

Set: PMC7340853 F1
Study: PMC7340853
